# muscle cell of abdominal 3 dorsal acute muscle 3

Organism: Drosophila melanogaster
Source: FlyBase phenotype annotations (phenotypic class, or the anatomical structure affected)

Any muscle cell (FBbt:00005074) that is part of some abdominal 3 dorsal acute muscle 3 (FBbt:00058548).

Genes whose perturbation gives this phenotype (6):
- ab (abrupt): ab<G5> PMID:7498790; ab<clu3> PMID:7498790; ab<1D> PMID:7498790; 2 more
- insc (inscuteable): insc<P49> PMID:10068642
- kn (knot): kn<col-2> PMID:10068642; kn<col-3> PMID:10068642; kn<col-1> PMID:10068642; 1 more
- numb (numb): numb<1> PMID:10068642
- rho (rhomboid): rho<5> PMID:2110920
- spdo (sanpodo): spdo<K433> PMID:10068642

Identifier: FBbt:00000732
Synonyms: A3 DA3 cell
Parent terms: is a muscle cell of A1-7 dorsal acute muscle 3; is a abdominal 3 dorsal acute muscle cell; part of abdominal 3 dorsal acute muscle 3
